Organism: Candidozyma auris
Source: Gene Ontology annotations
Aspect: molecular function
Evidence codes: IEA electronic annotation

Genes annotated directly (2):
- CJI97_003198: enables, IEA
- CJI97_005587: enables, IEA

GO term: quinol-cytochrome-c reductase activity
Enables the transfer of a solute or solutes from one side of a membrane to the other according to the reaction: a quinol + 2 Fe(III)-cytochrome c = a quinone + 2 Fe(II)-cytochrome c + 2 H+(out).
Identifier: GO:0008121
Parent terms: is a electron transfer activity; is a proton transmembrane transporter activity; is a oxidoreduction-driven active transmembrane transporter activity; is a oxidoreductase activity, acting on diphenols and related substances as donors; is a active monoatomic ion transmembrane transporter activity
